Organism: Sus scrofa
Source: Gene Ontology annotations
Aspect: cellular component
Evidence codes: IBA biological aspect of ancestor; IEA electronic annotation

Genes annotated directly (3):
- ALCAM: colocalizes with, IEA
- TRAT1: part of, IBA; IEA
- CD6 (CD6 molecule): colocalizes with, IEA

Genes annotated directly: part of, IEA (6):
- SKAP1 (src kinase associated phosphoprotein 1)
- CD3D
- CD3E
- SYK (spleen associated tyrosine kinase)
- APBB1IP (amyloid beta precursor protein binding family B member 1 interacting protein)
- CD247 (CD247 molecule)

Further genes annotated to more specific terms (4):
A0A287BQ31, CD3G, PTPN6, TRBV19

GO term: T cell receptor complex
A protein complex that contains a disulfide-linked heterodimer of T cell receptor (TCR) chains, which are members of the immunoglobulin superfamily, and mediates antigen recognition, ultimately resulting in T cell activation. The TCR heterodimer is associated with the CD3 complex, which consists of the nonpolymorphic polypeptides gamma, delta, epsilon, zeta, and, in some cases, eta (an RNA splice variant of zeta) or Fc epsilon chains.
Identifier: GO:0042101
Synonyms: T lymphocyte receptor complex; T-cell receptor complex; T-lymphocyte receptor complex; TCR complex
Parent terms: is a plasma membrane signaling receptor complex
Child terms with annotated genes: alpha-beta T cell receptor complex (7)
